SNRPC
Homo sapiens, miEAA, NPInter mature

microRNAs (12):
- hsa-miR-423-5p
- hsa-miR-96-5p
- hsa-miR-182-3p
- hsa-miR-382-5p
- hsa-miR-4500
- hsa-miR-1271-3p
- hsa-miR-3129-5p
- hsa-miR-199b-5p
- hsa-miR-4458
- hsa-miR-135b-5p
- hsa-miR-877-3p
- hsa-miR-199a-5p
